Definitive erythroid-cell lineage, Embryo
Mus musculus, CellMarker 2.0

Papers: The single-cell transcriptional landscape of mammalian organogenesis. Nature 2019 (PMID 30787437)
Tissue: Embryo
Condition: normal

Marker genes (7):
- Kel (Kell metallo-endopeptidase): experiment (PMID 30787437)
- Hbb-bs (hemoglobin, beta adult s chain): experiment (PMID 30787437)
- Abcb4 (ATP-binding cassette, sub-family B member 4): experiment (PMID 30787437)
- Hbb-y (hemoglobin Y, beta-like embryonic chain): experiment (PMID 30787437)
- Hba-x (hemoglobin X, alpha-like embryonic chain in Hba complex): experiment (PMID 30787437)
- Slc4a1 (solute carrier family 4 (anion exchanger), member 1): experiment (PMID 30787437)
- Snca (synuclein, alpha): experiment (PMID 30787437)
